Disease: cutaneous lupus erythematosus
Species: Homo sapiens
Database: Alliance of Genome Resources disease annotations
Description: A lupus erythematosus that causes skin lesions on parts of the body that are exposed to sunlight.
Identifier: DOID:0050169
Synonyms: subacute cutaneous lupus erythematosus
Parent terms: is a skin disease; is a connective tissue disease; is a lupus erythematosus
Child terms with annotated genes: Chilblain lupus (2)
Evidence codes: IAGP association of genotype and phenotype; IDA direct assay; IEA electronic annotation; IEP expression pattern

Associated genes (8):
- ANXA1 (annexin A1): implicated, IDA PMID:20701627
- CCR3 (C-C motif chemokine receptor 3): marker, IEP PMID:21844117
- CD40 (CD40 molecule): marker, IEP PMID:18050371
- CD40LG (CD40 ligand): marker, IEP PMID:18050371
- HLA-DQA1 (major histocompatibility complex, class II, DQ alpha 1): implicated, IAGP PMID:7883595
- IL17A (interleukin 17A): marker, IEP PMID:20493423
- NAT2 (N-acetyltransferase 2): implicated, IAGP PMID:9170150
- TREX1 (three prime repair exonuclease 1): implicated via orthology, IEA based on Trex1 (Mmu)

Further genes annotated to more specific terms (1):
SAMHD1
